cell adhesion
Candida dubliniensis CD36, Gene Ontology annotations

The attachment of a cell, either to another cell or to an underlying substrate such as the extracellular matrix, via cell adhesion molecules.

Identifier: GO:0007155
Parent terms: is a cellular process
Aspect: biological process
Evidence codes: IEA electronic annotation

Genes annotated directly: acts upstream of or within, IEA (7):
ALS4, ALS1, CD36_65010, ALS9, ALSD1, CD36_64800, CD36_86150
